Phenotype: small clavicle
Species: Mus musculus
Database: Mouse Genome Informatics, Mammalian Phenotype annotations of single-gene genotypes
Description: reduced size of one or both of the doubly curved long bone that forms part of the shoulder girdle and articulates with the sternum and the scapula
Identifier: MP:0004338
Parent terms: is a abnormal clavicle morphology
Child terms with annotated genes: clavicle hypoplasia (3)

Genes whose perturbation gives this phenotype (6):
- Ifitm5 (interferon induced transmembrane protein 5): Ifitm5<tm1Nha>/Ifitm5<tm1Nha> PMID:20838829
- Phex (phosphate regulating endopeptidase homolog, X-linked): Phex<Ska1>/Phex<+> PMID:12414538; Phex<Ska1>/Y PMID:12414538
- Runx2 (runt related transcription factor 2): Runx2<tm1Hkiy>/Runx2<+> PMID:25244033
- Cacna1s (calcium channel, voltage-dependent, L type, alpha 1S subunit): Cacna1s<mdg>/Cacna1s<mdg> PMID:14300095
- Tbx15 (T-box 15): Tbx15<tm1Akis>/Tbx15<tm1Akis> PMID:15652702
- Fig4 (FIG4 phosphoinositide 5-phosphatase): Fig4<plt1>/Fig4<plt1> PMID:23623387

Further genes annotated to more specific terms (1):
- Sp7 (Sp7 transcription factor 7)
